Disease: Colonic Neoplasms
Species: Rattus norvegicus
Database: Rat Genome Database disease ontology annotations
Description: Tumors of the COLON.
Identifier: DOID:9002928
Synonyms: colonic neoplasm; colonic tumor; colon neoplasm; colon neoplasms; neoplasm of colon
Parent terms: is a Colorectal Neoplasms
Child terms with annotated genes: colon cancer (3236); colonic benign neoplasm (9); Colitis-Associated Neoplasms (5)
Further genes annotated only to more specific terms: 3162
Evidence codes: EXP inferred from experiment; IDA direct assay; IEP expression pattern; IMP mutant phenotype; ISO sequence orthology

Genes annotated directly (192):
- A2m: ISO from CTD PMID:15059925
- Acta2: ISO from CTD PMID:15059925
- Actg2 (actin gamma 2, smooth muscle): ISO from CTD PMID:15059925
- Aldh1b1: ISO from CTD PMID:25641190
- Alox12b: ISO from CTD PMID:30258081
- Alox5: ISO from CTD PMID:14569062
- Apc: IMP PMID:17360473; ISO from CTD PMID:10383901; ISO from ClinVar PMID:17963004
- Apc<Pirc>: IMP PMID:17360473
- Ascl2: ISO from CTD PMID:15059925
- Atp7a: ISO from CTD PMID:17510416
- Axin2: ISO from CTD PMID:21188121
- Bak1 (BCL2-antagonist/killer 1): ISO from CTD PMID:18349538
- Bap1 (BRCA1 associated deubiquitinase 1): ISO from CTD PMID:25231345
- Bax: ISO from CTD PMID:17404573
- Bcl2: IEP PMID:17404573; ISO from CTD PMID:10223192
- Becn1: ISO from CTD PMID:20876807
- Birc5: ISO from CTD PMID:16224667
- Brca2: ISO from ClinVar PMID:11802209
- Brd4: ISO from CTD PMID:26752646
- Cacna2d1: ISO from CTD PMID:15059925
- Cad: IEP PMID:7053379
- Casp3 (caspase 3): treatment, ISO PMID:18366456
- Cbr1 (carbonyl reductase 1): ISO from CTD PMID:21056497
- Ccl2: treatment, ISO PMID:16224495
- Ccl20: ISO from CTD PMID:15059925
- Ccl3: ISO from CTD PMID:36346222
- Ccnd1 (cyclin D1): ISO from CTD PMID:18283038
- Ccnd2 (cyclin D2): ISO from CTD PMID:15059925
- Ccne1 (cyclin E1): IEP PMID:14614307
- Ccnh: ISO from CTD PMID:30705370
- Ccr1: ISO from CTD PMID:36346222
- Ccr5: ISO from CTD PMID:36346222
- Cd40lg: ISO PMID:20378141
- Cdkn1a: ISO from CTD PMID:20876807
- Cdkn2a: IEP PMID:12189186
- Cdx2: ISO from CTD PMID:29439001
- Ckm: ISO from CTD PMID:15059925
- Col18a1: severity, IDA PMID:16437622
- Cp: ISO from CTD PMID:23792645
- Cryab: ISO from CTD PMID:15059925
- Ctnnb1: ISO from CTD PMID:12628520
- Cxcl10: ISO from CTD PMID:15059925
- Cyp26a1: ISO from CTD PMID:16885356
- Defa5: ISO from CTD PMID:15844706
- Defal1: EXP from CTD PMID:15059925
- Dmbt1: ISO from CTD PMID:15059925
- Dnmt1 (DNA methyltransferase 1): ISO from CTD PMID:19723570 | treatment, IDA PMID:19723570
- Dpyd: ISO from CTD PMID:18652704
- Egfr: ISO from CTD PMID:14569062
- Eif3i (eukaryotic translation initiation factor 3, subunit I): ISO from CTD PMID:24056964
- Eomes: ISO from CTD PMID:27539959
- Epcam: ISO from ClinVar
- Erbb2: ISO from CTD PMID:11222871
- F5: IEP PMID:25200834; ISO from CTD PMID:25200834
- Fas: resistance, IEP PMID:15796164
- Fbp1: ISO from CTD PMID:22039417
- Folr1: ISO from CTD PMID:15705887
- Fos: ISO PMID:21344377
- Fzd2 (frizzled class receptor 2): ISO from CTD PMID:21188121
- Gap43: ISO from CTD PMID:15059925
- Gast: ISO from CTD PMID:3952654
- Gcg: ISO from CTD PMID:22323126
- Grik2: ISO from CTD PMID:30705370
- Gsk3b: disease progression, ISO PMID:23389968 | treatment, ISO PMID:23729362
- Gstm5l: ISO from CTD PMID:15059925
- Gucy1a1: ISO from CTD PMID:15059925
- Hdac2 (histone deacetylase 2): ISO PMID:16642021; ISO PMID:23724067
- Hes1: ISO from CTD PMID:19147571
- Hif1a: severity, ISO PMID:21812995
- Hmgcs2: ISO from CTD PMID:15059925
- Hnf1b: ISO from CTD PMID:39887605
- Hspa2: ISO from CTD PMID:15059925
- Hspb1: ISO from CTD PMID:15059925
- Icam1: ISO from CTD PMID:16497620
- Id3: ISO from CTD PMID:15059925
- Ifng: ISO from CTD PMID:10866311
- Igf2: ISO from CTD PMID:15057734
- Igfbp1: ISO from CTD PMID:15059925
- Il1b: ISO from CTD PMID:15059925
- Il1rn: ISO from CTD PMID:18987561
- Itga7: ISO from CTD PMID:15059925
- Itih4: IEP PMID:25200834; ISO from CTD PMID:25200834
- Jak3 (Janus kinase 3): treatment, IEP PMID:23514809
- Jun: ISO from CTD PMID:12628520
- Kcnh2: ISO from CTD PMID:16086867
- Kdm1a: ISO from CTD PMID:25043185
- Kdm5b: ISO from CTD PMID:25043185
- Kdr: ISO PMID:21098094
- Kras (KRAS proto-oncogene, GTPase): ISO from CTD PMID:10813127
- Lef1 (lymphoid enhancer binding factor 1): ISO from CTD PMID:21188121
- Lep: ISO from CTD PMID:17354198
- Lgr5: ISO from CTD PMID:21188121
- Lpl: ISO from CTD PMID:15059925
- Lrg1: ISO from CTD PMID:25200834
- Ltf: ISO from CTD PMID:12079509
- Macir: ISO from CTD PMID:30705370
- Maob: ISO from CTD PMID:15059925
- Map2k6: ISO from CTD PMID:15037631
- Mapk8: ISO PMID:17591974 | treatment, ISO PMID:18460448
- Mcm2 (minichromosome maintenance complex component 2): ISO from CTD PMID:23770000
- Mecom (MDS1 and EVI1 complex locus): ISO from CTD PMID:23770046
- Men1: severity, IMP PMID:15054094
- Mep1a: ISO from CTD PMID:15059925
- Mir223: ISO from CTD PMID:29660302
- Mir31: ISO PMID:20848542
- Mir98: ISO from CTD PMID:27270317
- Mki67: ISO from CTD PMID:19028472; ISO PMID:22070864
- Mlh1: ISO from CTD PMID:25043185; ISO from ClinVar PMID:32658311
- Mmp12: ISO from CTD PMID:15059925
- Mmp7 (matrix metallopeptidase 7): ISO from CTD PMID:15059925
- Mmp9: IDA PMID:21268133; ISO from CTD PMID:15725655 | disease progression, IEP PMID:20428773
- Mre11 (MRE11 double strand break repair nuclease): ISO PMID:11850399; ISO from ClinVar PMID:23080121
- Msh2: ISO from ClinVar PMID:25741868
- Mthfr: ISO from CTD PMID:16284371
- Mtor: ISO from CTD PMID:30705370
- Mutyh: ISO from CTD PMID:25030372
- Myc: ISO from CTD PMID:12189186 | treatment, IDA PMID:22641368
- Ndrg2: ISO from CTD PMID:15059925
- Nfkb1: ISO from CTD PMID:19028472
- Nfkb2: ISO from ClinVar PMID:25741868
- Nod2: ISO PMID:20223031
- Nos2: ISO from CTD PMID:16105666
- Notch1: ISO from CTD PMID:19147571
- Nox1: ISO from CTD PMID:20715105
- Nox4: ISO from CTD PMID:20715105
- Odc1: ISO from CTD PMID:12810952
- Oxt: ISO from CTD PMID:8647655
- Parp4: ISO from CTD PMID:16204055 | exacerbates, ISO PMID:16204055
- Pcna: ISO from CTD PMID:19028472
- Pcp4: ISO from CTD PMID:15059925
- Pdcd1: treatment, ISO PMID:19208793
- Pdgfrb: ISO PMID:17050049
- Pecam1: ISO PMID:22832932
- Pik3r1: ISO PMID:16847462
- Pik3r2 (phosphoinositide-3-kinase regulatory subunit 2): ISO PMID:22733740
- Plau: ISO PMID:3884145 | treatment, ISO PMID:19214512
- Plcb1: ISO from CTD PMID:15059925
- Plxdc1: ISO from CTD PMID:39267413
- Pms2: ISO PMID:10763829
- Polb: ISO from CTD PMID:25030372
- Pparg: ISO from CTD PMID:20540935
- Prf1: ISO PMID:19785028
- Prkn (parkin RBR E3 ubiquitin protein ligase): ISO from CTD PMID:19946270
- Prom1: ISO from CTD PMID:21188121
- Ptger3: severity, ISO PMID:15247185
- Ptgs2: IMP PMID:21268133; ISO from CTD PMID:12189188
- Ptp4a3: ISO from CTD PMID:23555575
- Ratnp-3b: EXP from CTD PMID:15059925
- Rcor1 (REST corepressor 1): ISO from CTD PMID:25043185
- Reck: ISO from CTD PMID:17443689
- Rela: ISO from CTD PMID:20715105
- Rfc1: ISO from CTD PMID:18926688
- Rhoj: ISO from CTD PMID:15059925
- Rnf34: ISO from CTD PMID:16270526
- Runx3: ISO PMID:15386381
- S100a4: ISO from CTD PMID:21685359
- S100a9: ISO from CTD PMID:15059925
- Serpinb5: ISO from CTD PMID:15059925
- Sertad1: ISO from CTD PMID:18097604
- Sh3kbp1: ISO from CTD PMID:15059925
- Slc16a1: ISO from CTD PMID:11953883
- Slc19a1: ISO from CTD PMID:15705887
- Slc22a1: ISO from CTD PMID:15059925
- Slc2a1 (solute carrier family 2 member 1): ISO from CTD PMID:11953883
- Slc5a8: ISO from CTD PMID:15090606
- Sod2: ISO from CTD PMID:25279216
- Sparc: ISO from CTD PMID:17397030
- Src: ISO from CTD PMID:14569062
- Stat3: ISO from CTD PMID:19028472
- Sult1a1: ISO from CTD PMID:15059925
- Tagln: ISO from CTD PMID:15059925
- Tcf19: ISO from CTD PMID:15059925
- Tcf7l2: ISO from CTD PMID:21383188
- Tgfbr2: ISO from CTD PMID:7761852
- Tnf: ISO from CTD PMID:12842827
- Tnfrsf10b: ISO from CTD PMID:17075118
- Tnfrsf9: ISO from CTD PMID:25279216
- Tnfsf10: ISO from CTD PMID:15993848
- Tp53: ISO from CTD PMID:17075118
- Tp53bp1: ISO from CTD PMID:30705370
- Tpm3: ISO from CTD PMID:19369484
- Trmt11: ISO from CTD PMID:30705370
- Tymp (thymidine phosphorylase): ISO from CTD PMID:18652704
- Tyms: ISO from CTD PMID:15355913
- Uhrf1: treatment, ISO PMID:20442318
- Umps: ISO from CTD PMID:18652704
- Usp39 (ubiquitin specific peptidase 39): ISO from CTD PMID:34822033
- Vegfa (vascular endothelial growth factor A): ISO from CTD PMID:18987561; ISO PMID:21098094
- Wt1: ISO from CTD PMID:14961577
- Xaf1 (XIAP associated factor 1): ISO from CTD PMID:15843754
- Xdh: IEP PMID:3163916
- Ybx1: ISO from CTD PMID:28077578
